Organism: Homo sapiens
Source: Probes & Drugs

Targets (32):
- ABCB11 (ATP binding cassette subfamily B member 11): biochemical pActivity 4.92
- ADRA1A (adrenoceptor alpha 1A): biochemical pActivity 6.74
- ADRA1B (adrenoceptor alpha 1B): biochemical pActivity 6.74
- ADRA1D (adrenoceptor alpha 1D): biochemical pActivity 6.74
- ADRA2A (adrenoceptor alpha 2A): biochemical pActivity 5.72
- ADRA2B (adrenoceptor alpha 2B): biochemical pActivity 5.96
- ADRA2C (adrenoceptor alpha 2C): biochemical pActivity 6.63
- ADRB1 (adrenoceptor beta 1): biochemical pActivity 6.65
- CHRM1 (cholinergic receptor muscarinic 1): cellular pActivity 5.12
- CHRM2 (cholinergic receptor muscarinic 2): biochemical pActivity 5.31
- CHRM4 (cholinergic receptor muscarinic 4): biochemical pActivity 6.11
- CHRM5 (cholinergic receptor muscarinic 5): biochemical pActivity 5.84
- DRD1 (dopamine receptor D1): biochemical pActivity 5.53; cellular pActivity 5.68
- DRD2 (dopamine receptor D2): partial agonist; biochemical pActivity 8.24; cellular pActivity 8.94
- DRD3 (dopamine receptor D3): modulator, partial agonist; biochemical pActivity 10.05; cellular pActivity 9.14; drug target
- DRD4 (dopamine receptor D4): biochemical pActivity 6.34; cellular pActivity 6.96
- DRD5 (dopamine receptor D5): cellular pActivity 5.1
- HRH1 (histamine receptor H1): antagonist; biochemical pActivity 7.77; cellular pActivity 7.63
- HTR1A (5-hydroxytryptamine receptor 1A): partial agonist; biochemical pActivity 8.4; cellular pActivity 8.55
- HTR1B (5-hydroxytryptamine receptor 1B): biochemical pActivity 6.89
- HTR1D (5-hydroxytryptamine receptor 1D): biochemical pActivity 7.11
- HTR2A (5-hydroxytryptamine receptor 2A): antagonist; biochemical pActivity 6.94; cellular pActivity 7.66
- HTR2B (5-hydroxytryptamine receptor 2B): antagonist; biochemical pActivity 9.82
- HTR2C (5-hydroxytryptamine receptor 2C): antagonist; biochemical pActivity 6.66
- HTR5A (5-hydroxytryptamine receptor 5A): biochemical pActivity 5.48
- HTR6 (5-hydroxytryptamine receptor 6): biochemical pActivity 5.89
- HTR7 (5-hydroxytryptamine receptor 7): biochemical pActivity 7.12; cellular pActivity 6.96
- KCNH2 (potassium voltage-gated channel subfamily H member 2): biochemical pActivity 5.23; cellular pActivity 4.68
- SLC18A2 (solute carrier family 18 member A2): biochemical pActivity 6.85
- SLC6A3 (solute carrier family 6 member 3): biochemical pActivity 5.71
- SLC6A4 (solute carrier family 6 member 4): biochemical pActivity 5.51
- TMEM97 (transmembrane protein 97): biochemical pActivity 6.31

Compound: cariprazine
